Organism: Homo sapiens
Source: Harmonizome dataset PFOCR Pathway Figure Associations 2024
Set type: pathway
Association: protein-pathway associations extracted from figures in published literature
Measurement: association by literature curation

Genes (14):
- AIP (AHR interacting HSP90 co-chaperone)
- APP (amyloid beta precursor protein)
- BAX (BCL2 associated X, apoptosis regulator)
- CDR2L (cerebellar degeneration related protein 2 like)
- CLPX (caseinolytic mitochondrial matrix peptidase chaperone subunit X)
- DBT (dihydrolipoamide branched chain transacylase E2)
- EPHX2 (epoxide hydrolase 2)
- GLS (glutaminase)
- MAL (mal, T cell differentiation protein (MAL blood group))
- MIF (macrophage migration inhibitory factor)
- PCCB (propionyl-CoA carboxylase subunit beta)
- PDHX (pyruvate dehydrogenase complex component X)
- SHMT2 (serine hydroxymethyltransferase 2)
- YBEY (ybeY metalloendoribonuclease)

Set: PMC11048214__F5
IPA canonical pathway analysis in genes containing prioritised variants (Pathway Figure Optical Character Recognition, )
Study: PMC11048214
Link: https://pfocr.wikipathways.org/figures/PMC11048214__F5.html
